Gene set: EHLERS-DANLOS SYNDROME
Species: Homo sapiens
Database: Enrichr library ClinVar 2025
Set type: genes associated with a disease
Resource: https://www.ncbi.nlm.nih.gov/clinvar/

Genes (38):
ABCD1, ADAMTS2, AEBP1, ATP7A, B3GALT6, B4GALT7, C1R, C1RL, C1S, CHST14, COL12A1, COL1A1, COL1A2, COL3A1, COL5A1, COL5A2, CYP21A2, DCLRE1C, DNAJB6, DSE, FBN2, FKBP14, FLNA, MFN2, MYH11,
PLOD1, PRDM5, RECQL4, SLC39A13, SMAD3, SMARCA2, TGFB2, TGFBR1, TGFBR2, THBS2, TNXB, TSPYL1, ZNF469
